FAM53B-AS1
Homo sapiens, Enrichr library lncHUB lncRNA Co-Expression

Set type: genes whose expression correlates most with the named gene across public RNA-seq samples
Resource: https://amp.pharm.mssm.edu/lnchub/

Genes (100):
MON2, ALMS1, ZNF141, ZNF493, MBD5, ANKRD36B, N4BP2L2, PROX2, BAZ2B, BRWD1, GPR52, TAS2R46, CCDC7, TAS2R31, ZNF546, ZNF573, CD160, SPDYE6, SPDYE1, GPR18, TAS2R13, TET2, HELZ, GDAP2, OCLM,
NBPF19, EBLN2, HMBOX1, ZNF451, SPDYE16, NFAT5, LRRC37A, C11orf65, ZNF407, SPDYE21, BIRC6, TAS2R3, SPDYE9, ATM, NOTCH2NLA, ZNF484, ANKRD61, ARID1B, SHPRH, SREK1, ARL17A, GCNT7, ZNF852, VPS13C, SPDYE5,
BLTP1, BDP1, TAS2R19, TAS2R30, ZNF717, AGO3, SUMO4, INO80D, ZNF91, SPATA31G1, ZNF81, C6orf163, TAS2R4, ANKRD36, SCLT1, TAS2R20, SPDYE2, ZBTB37, SMG1, TYW5, PBOV1, ADAM20, BTBD18, TNRC6B, ZNF782,
TAS2R50, ANKRD44, POU5F2, ZNF891, SPDYE2B, ZBED6, PHC3, HAPSTR1, ZNF808, MYSM1, VPS13B, TMPPE, TAS2R43, KIAA0825, ANKAR, WDPCP, RC3H1, OR1L6, GJA9, NKTR, TSSK4, KMT2C, ATAD2B, UBN2, ZNF460
